# GO0014037 schwann cell differentiation

Organism: Mus musculus
Source: miEAA, miRWalk GO mature

microRNAs (7):
- mmu-miR-149-5p
- mmu-miR-181a-5p
- mmu-miR-301b-3p
- mmu-miR-30e-5p
- mmu-miR-324-3p
- mmu-miR-340-5p
- mmu-miR-425-5p
